# formaldehyde dehydrogenase (NAD+) activity

Organism: Rattus norvegicus
Source: Gene Ontology annotations
Aspect: molecular function
Evidence codes: IEA electronic annotation; ISO sequence orthology; ISS sequence or structural similarity

Catalysis of the reaction: formaldehyde + H2O + NAD+ = formate + 2 H+ + NADH.

Genes annotated directly (3):
- Aldh9a1 (aldehyde dehydrogenase 9 family, member A1): enables, IEA; ISS; ISO
- Adh5 (alcohol dehydrogenase 5 (class III), chi polypeptide): enables, ISO
- Aldh2 (aldehyde dehydrogenase 2 family member): enables, IEA

Identifier: GO:0018467
Synonyms: glutathione-independent formaldehyde dehydrogenase activity
Parent terms: is a aldehyde dehydrogenase (NAD+) activity
